# GO0042640 anagen

Organism: Homo sapiens
Source: miEAA, miRWalk GO mature

microRNAs (39):
hsa-miR-3934-5p, hsa-miR-331-3p, hsa-miR-185-5p, hsa-miR-130b-3p, hsa-miR-149-3p, hsa-miR-302a-3p, hsa-miR-193b-3p, hsa-miR-100-5p, hsa-miR-302b-3p, hsa-miR-132-3p, hsa-miR-128-3p, hsa-let-7c-5p, hsa-miR-92a-3p, hsa-miR-125b-5p, hsa-miR-99a-5p, hsa-miR-183-5p, hsa-miR-335-5p, hsa-miR-302d-3p, hsa-miR-652-3p, hsa-miR-155-5p, hsa-let-7a-5p, hsa-miR-320a-3p, hsa-miR-1908-5p, hsa-miR-181a-5p, hsa-miR-296-3p,
hsa-let-7b-5p, hsa-miR-302c-3p, hsa-miR-17-5p, hsa-miR-16-5p, hsa-miR-744-5p, hsa-miR-375-3p, hsa-miR-137-3p, hsa-miR-562, hsa-miR-143-3p, hsa-miR-101-3p, hsa-miR-19b-3p, hsa-miR-26b-5p, hsa-miR-124-3p, hsa-miR-451a
